NCI-H82
Homo sapiens, Harmonizome dataset COSMIC Cell Line Gene Mutation Profiles

Set type: cell line
Association: gene-cell line associations by mutation of gene in cell line
Measurement: gene mutation by data aggregation

Genes (360):
KRTAP5-8, UBE2W, SLITRK3, CDC45, TNRC6C, MYO3B, ZNF25, TMEM14EP, ABCA4, WFDC10B, MYH3, EYA4, MAGEE1, CHD6, CYSLTR1, MTMR8, HCN4, CROCC, RAC2, USP22, TMEM39B, PF4, F10, PSEN1, VIRMA,
ZNF331, TLN2, FOLH1, KCTD18, CDH8, LSM10, MUC4, NTRK1, RYR1, TBR1, MKI67, CACHD1, PKHD1L1, PLPPR4, PCDHGA3, MUC5B, RPF1, INPP5A, PHLPP1, VWA5A, UBE3A, NARS2, EPHA10, MAP1A, RHOBTB2,
PKHD1, DSCAML1, PTPRS, UMODL1, MUC5AC, RSPH6A, FSCB, TCTN2, ZNF835, AKIRIN1, GALNT1, NOTCH1, DCHS2, H4C11, FBLN2, ARFGEF3, ZNF549, FBN2, AQR, SUZ12, TRPC6, STX11, MED23, RASGRP2, GPR31,
FRG1, TRIM3, VWA5B2, FLG, GABRA5, SS18, TAOK1, SLAIN1, ZNF773, LRRIQ4, RIOK1, CLEC10A, TYR, SSRP1, TTC24, SLC35F1, SLC10A2, TMED5, SLC7A11, CEP97, RPF2, QSOX2, CDH1, THRAP3, TTN,
GRIA2, ZNF589, GPR137, OR10K1, RASGRF2, GLMN, MYO5C, TNXB, AUTS2, MGAT5B, SASH1, MAGEA10, FAT3, CAPN12, CTTN, MYOM1, AFF4, TUBG2, RIF1, CDHR1, KCNA3, PIEZO2, ZNF420, LRP2, PDCD2,
SLC30A9, DTNBP1, KMT2E, WDFY4, SELENON, ZNF30, HLA-DQB1, TP53, SLFN11, CPEB2, CPNE5, STARD9, MPP3, PLCH1, NIPBL, NXPE4, POLR1B, SULF1, ZBTB14, SUSD3, TM7SF3, GOLGB1, AQP7, SHB, OR2T11,
ARG1, SLC40A1, ATP10B, COL4A6, GABRD, OR5V1, SORCS1, ITGAL, AKIRIN2, BPIFA1, PWWP3B, MUC6, FBF1, EYS, EXOC4, FMR1NB, CHRNA6, UBE3B, LGALS4, KDR, TEC, HELQ, OR52D1, GRHL1, SLC25A47,
CCDC83, PBX1, OR10T2, ERGIC3, PPARGC1B, MUC17, ZNF93, SERPINA1, FAM47C, LARP4B, FSIP2, TCF12, CACNA2D1, RGPD3, C2CD3, ZNF605, DNAH2, ESRP1, CD300E, PLEKHG3, MIA2, C5, KIF2B, OAS3, OR8S1,
SLC4A4, ARID1B, NCOA2, METTL2A, KIAA1217, SIRPB1, NLRP11, FUT2, HPX, NR0B1, ASCC3, OR5M3, TMTC4, NME1, RYR2, SALL3, ZBTB44, DNAH17, SUGP2, UBE2U, COL6A6, GRHL3, GSX1, GARIN1B, CHAT,
MAOB, MBL2, TRPV3, SLC4A5, COQ8A, AHSA2P, ZNF721, CSN1S1, HLA-C, OR12D2, CD163L1, NUP98, LAMTOR5, CNKSR3, KCNH7, CDON, HTR3E, MED15, PLEKHA4, AURKA, PPM1J, TBC1D30, ANKRD30A, H2BC12, COL12A1,
ZNF217, ABLIM1, KLHL17, ATP1A2, OR10X1, RP1L1, RREB1, RAPGEF1, HLA-B, HJURP, HLCS, KPNA5, TKTL1, CCDC146, MAP2K2, SELENOP, NME1-NME2, DST, CARS1, ZDHHC2, SAMD9L, OLFML2B, AMER3, AFF1, FOLR3,
VIL1, TPO, CHRNA9, FBXO38, NWD2, IL22RA1, FCGBP, HYOU1, TMPRSS11E, PIK3R5, GMEB2, ZC3H11A, CRISPLD1, NF1, AGBL4, PRKG2, DSG2, F13B, COL6A3, PTPRN2, NLRP12, TDRD1, FOXI1, FRY, CYP2A7,
DENND1A, RIMS1, SLCO1B1, GCC2, RB1, TRIM58, PRKD1, NPY4R, KL, LIG4, CRB2, NPHP4, HGS, IL10RB, SSH3, OR5F1, MORC1, KLHL7, TRPV6, SKIC2, PAGE1, LILRB2, OR51V1, SLC22A3, TAS1R2,
SAP30BP, PCDHGB1, ZNF687, ABCA9, TAS2R43, NBEAL1, AMPD2, SCN1B, PUS1, FAT1, ARHGAP32, INTS8, OR5L2, FER, ESF1, LAMA1, PCDHGA10, AKAP9, CCT3, ZNF792, NEDD4, RB1CC1, IL6ST, CREB5, AMD1,
ACSM2B, RAD54L2, DPP8, POLR1H, UBQLN3, RBMS1, WDR47, SDHC, DKK3, DCST1
